GO term: ATP citrate synthase activity
Species: Gallus gallus
Database: Gene Ontology annotations
Description: Catalysis of the reaction: acetyl-CoA + ADP + H+ + oxaloacetate + phosphate = ATP + citrate + CoA.
Identifier: GO:0003878
Synonyms: ATP-citrate (pro-S)-lyase activity
Parent terms: is a acyltransferase activity, acyl groups converted into alkyl on transfer
Aspect: molecular function
Evidence codes: IBA biological aspect of ancestor; IEA electronic annotation

Genes annotated directly (1):
- ACLY (ATP citrate lyase): enables, IEA; IBA
